Organism: Homo sapiens
Source: Harmonizome dataset DGIdb Drug Targets 2026
Set type: drug
Association: protein-drug associations by data aggregation and curation
Measurement: association by data aggregation

Genes (14):
- TOP2A (DNA topoisomerase II alpha)
- TOP2B (DNA topoisomerase II beta)
- MTOR (mechanistic target of rapamycin kinase)
- DRD1 (dopamine receptor D1)
- CBX1 (chromobox 1)
- CYP2C9 (cytochrome P450 family 2 subfamily C member 9)
- CYP2C19 (cytochrome P450 family 2 subfamily C member 19)
- ATXN2 (ataxin 2)
- CYP1A2 (cytochrome P450 family 1 subfamily A member 2)
- ATAD5 (ATPase family AAA domain containing 5)
- CYP2D6 (cytochrome P450 family 2 subfamily D member 6 (gene/pseudogene))
- HSD17B10 (hydroxysteroid 17-beta dehydrogenase 10)
- CYP3A4 (cytochrome P450 family 3 subfamily A member 4)
- EHMT2 (euchromatic histone lysine methyltransferase 2)

Gene set: AMSACRINE
Link: https://dgidb.org/results?searchType=drug&searchTerms=AMSACRINE
